# Nicotine effect on dopaminergic neurons

Organism: Homo sapiens
Source: Harmonizome dataset WikiPathways Pathways 2024
Set type: pathway
Association: protein-pathway associations from curated pathways
Measurement: association by literature curation

Genes (21):
ADCY2, CDK5, CHRNA3, CHRNA4, CHRNA5, CHRNA6, CHRNB2, DDC, DRD2, DRD3, DRD4, GNAI1, GNB1, GNG2, KCNK3, KCNK9, PPP1CA, PPP1R1B, PRKACA, SLC18A2, TH

Link: https://www.wikipathways.org/pathways/WP1602.html
